Gene set: Beta-D-Glucose 6-phosphate
Species: Homo sapiens
Database: Harmonizome dataset HMDB Metabolites of Enzymes
Description: A D-glucopyranose 6-phosphate in which the anomeric centre has beta-configuration. (Chemical Entities of Biological Interest Ontology, CHEBI_17719)
Link: http://www.hmdb.ca/metabolites/HMDB03498
Set type: metabolite
Association: protein-metabolite associations by manual literature curation
Measurement: association by literature curation

Genes (9):
GPI ADPGK HKDC1 H6PD HK2 HK1 HK3 G6PD GCK
